# actin filament bundle

Organism: Homo sapiens
Source: Harmonizome dataset GO Cellular Component Annotations 2015
Set type: cellular component

An assembly of actin filaments that are on the same axis but may be oriented with the same or opposite polarities and may be packed with different levels of tightness. (Gene Ontology, GO_0032432)

Genes (56):
- ABLIM1 (actin binding LIM protein 1)
- ABLIM3 (actin binding LIM protein family member 3)
- ACTA1 (actin alpha 1, skeletal muscle)
- ACTN1 (actinin alpha 1)
- ACTN4 (actinin alpha 4)
- CNN2 (calponin 2)
- CORO1B (coronin 1B)
- CRYAB (crystallin alpha B)
- DAAM1 (dishevelled associated activator of morphogenesis 1)
- ENAH (ENAH actin regulator)
- FBLIM1 (filamin binding LIM protein 1)
- FERMT2 (FERM domain containing kindlin 2)
- FHL3 (four and a half LIM domains 3)
- FHOD1 (formin homology 2 domain containing 1)
- FLNB (filamin B)
- FSCN1 (fascin actin-bundling protein 1)
- ILK (integrin linked kinase)
- LCP1 (lymphocyte cytosolic protein 1)
- LIMA1 (LIM domain and actin binding 1)
- MICALL2 (MICAL like 2)
- MLPH (melanophilin)
- MST1R (macrophage stimulating 1 receptor)
- MYH10 (myosin heavy chain 10)
- MYH11 (myosin heavy chain 11)
- MYH14 (myosin heavy chain 14)
- MYH6 (myosin heavy chain 6)
- MYH7 (myosin heavy chain 7)
- MYH9 (myosin heavy chain 9)
- MYL12A (myosin light chain 12A)
- MYL12B (myosin light chain 12B)
- MYL9 (myosin light chain 9)
- MYLK (myosin light chain kinase)
- MYO1C (myosin IC)
- NEBL (nebulette)
- NOX4 (NADPH oxidase 4)
- PDLIM2 (PDZ and LIM domain 2)
- PDLIM7 (PDZ and LIM domain 7)
- PGM5 (phosphoglucomutase 5)
- PSTPIP1 (proline-serine-threonine phosphatase interacting protein 1)
- PTK2 (protein tyrosine kinase 2)
- PXN (paxillin)
- SEPTIN11 (septin 11)
- SEPTIN12 (septin 12)
- SEPTIN7 (septin 7)
- SEPTIN9 (septin 9)
- SH2B2 (SH2B adaptor protein 2)
- SHROOM4 (shroom family member 4)
- SORBS1 (sorbin and SH3 domain containing 1)
- SYNPO (synaptopodin)
- TEK (TEK receptor tyrosine kinase)
- TPM1 (tropomyosin 1)
- TPM3 (tropomyosin 3)
- TPM4 (tropomyosin 4)
- VANGL2 (VANGL planar cell polarity protein 2)
- VIL1 (villin 1)
- ZYX (zyxin)

Link: http://amigo.geneontology.org/amigo/term/GO:0032432
